CHLORAMBUCIL
Homo sapiens, DGIdb

Targets (10):
- BAZ2B (bromodomain adjacent to zinc finger domain 2B): DTC
- CXCL12 (C-X-C motif chemokine ligand 12): PharmGKB
- ERBB2 (erb-b2 receptor tyrosine kinase 2): NCI
- FANCC (FA complementation group C): CIViC
- GFER (growth factor, augmenter of liver regeneration): DTC
- GSTM1 (glutathione S-transferase mu 1): NCI
- MGMT (O-6-methylguanine-DNA methyltransferase): NCI
- NFKB1 (nuclear factor kappa B subunit 1): DTC
- RORC (RAR related orphan receptor C): DTC
- TP53 (tumor protein p53): DTC
